Gene set: Intestinal Hypoperistalsis MP:0003290
Species: Mus musculus
Database: Enrichr library MGI Mammalian Phenotype Level 4 2024
Set type: genes associated with a phenotype
Resource: http://www.informatics.jax.org/

Genes (11):
Ntsr1, Nrtn, Smtn, Ret, Gdnf, Gfra2, Gucy1b1, Slc6a4, Gfra1, Dlx2, Myh11
